Organism: Homo sapiens
Source: Enrichr library DisGeNET
Set type: genes associated with a disease
Resource: https://www.disgenet.org

Genes (20):
AMH, BEST1, BRD2, CETN1, DMD, GAL, GALE, GALK1, GALT, LGALS1, LGALS7, LGALS7B, PAH, RN7SL263P, S100A1, S100A8, S100B, SDF4, SPARC, TGFBI

Gene set: Classical galactosemia
